Disease: T Cell Immunodeficiency Primary
Species: Rattus norvegicus
Database: Rat Genome Database disease ontology annotations
Identifier: DOID:9003794
Synonyms: Primary T-Cell Immunodeficiency Disorders
Parent terms: is a primary immunodeficiency disease
Evidence codes: ISO sequence orthology

Genes annotated directly (1):
- Zap70 (zeta chain of T cell receptor associated protein kinase 70): ISO from CTD PMID:8124727
